microRNA set: UAAGACG
Species: Rattus norvegicus
Database: miEAA, miRBase Seed family mature

microRNAs (2):
- rno-miR-208a-3p
- rno-miR-208b-3p
